Relations of Homo sapiens SPDYE3 in curated interaction databases, through Pathway Commons

SPDYE3 interacts with SPDYE7P (BioGRID) [PMID 33961781].